# metabolic dysfunction-associated steatotic liver disease

Organism: Homo sapiens
Source: DISEASES (Jensen lab), experiments channel; confidence from 1 to 5

A steatotic liver disease characterized by at least one of five specified cardiometabolic risk factors and no other discernible cause with normal to no alcohol use. The five cardiometabolic risk factors are: (1) higher than normal body mass index or waist circumference; (2) higher than normal serum glucose or glycated hemoglobin level, or type 2 diabetes; (3) higher than normal blood pressure or hypertensive treatment; (4) higher than normal plasma triglycerides or lipid lowering treatment; and (5) lower than normal plasma high-density lipoprotein cholesterol.

Genes annotated directly: confidence 1, TIGA (223):
SKIC2, COBLL1, USP20, WHRN, GID4, NEU1, ALPK2, INTS8, DXO, ARL15, SPACA4, NEDD4L, CPN1, ATPAF2, BPTF, OSCAR, FAM131C, SPPL3, RNF146, DNMBP, BCL2, CNOT3, EHMT2, DCST1, FGF21,
SCD, TSEN34, PCCB, CD151, MAMSTR, APOA5, EPS8L2, HSPA4, CAPZA2, CHEK2, LEPR, POLR3A, DPH1, KRTCAP2, HLA-DRA, RSPO3, ORM1, LENEP, HLA-DQA1, SLC25A19, HSPB7, MAP3K1, PHLPP1, GGA3, MKRN2,
HIC1, GATD1, CLCNKA, POLR1C, RAF1, APOC3, OASL, TALDO1, ZNF557, TSSK6, KCNMA1, TIMP4, APOA4, NSMCE2, NDUFAF6, RPS24, FLAD1, TTC28, MET, RPLP2, ZCCHC10, PRKCD, DBP, BTNL2, SLC39A12,
EFNA1, GRM4, NDUFA13, TNFAIP2, TOR1A, CLCNKB, NELFE, DNAJC6, SLC18A1, BCAT2, CRACR2B, MRPS7, TNXB, C12orf43, PRRX2, EFNA4, NDUFA3, LENG1, GRB2, INSR, CEND1, ADH1A, FNBP1, SLC17A1, DPM3,
ZBTB7B, PPIF, ADH6, TRIM46, TMC4, ADH1B, CHID1, HNF1A, DCP1A, IZUMO1, L3MBTL3, SLC17A3, PIDD1, ADAM15, WHR1, TMEM244, SLC25A22, CWF19L1, SACK1E, C17orf58, BUD13, SIK3, GRB14, C4orf51, SLC44A4,
HLA-DQA2, SLC50A1, RPL18, PIWIL3, PTPRD, HKDC1, MBOAT7, RTN4RL1, SPHK2, TOR1B, TP53INP1, SYN2, NYAP2, EYA1, DOCK7, MIF4GD, C2, PEX26, TACR2, MRC1, C4B, LILRA6, SMG6, FUT1, PRPF31,
ORM2, RASIP1, NUP85, XBP1, C5orf67, NUDT3, C9orf78, JPT1, TSPAN4, LEPROT, PTGES, ERLIN1, AKNA, BLOC1S2, DCST2, HSCB, TARM1, ZNF827, TFPT, LILRB3, ARHGEF18, DRG2, SAMD3, YJEFN3, DRC3,
RFT1, MYO15A, LILRB5, HMGA1, OVCA2, NTN5, SLC17A2, IDE, CHUK, SUMO2, CDH6, ZPR1, ZBTB12, TKT, POLR2L, KDSR, APOA1, ADH1C, CCNE2, PKD2L1, KIF11, EFNA3, ZMIZ1, EXOC3L4, FUT2,
EYA2, CFB, CCDC117, ANAPC10, C4A, STAG1, SMIM29, CYP21A2, TMEM236, MUC1, ADH7, LBHD2, FSTL4, ANGPTL3, CDC42BPB, RPS9, COL27A1, HHIP, JAZF1, CA11, PNPLA2, MKRN2OS, HK1

Genes annotated directly: confidence 2, TIGA (79):
APOC1, APOC2, APOC4, APOE, ARHGEF19, BCAM, BORCS8, C1orf115, C4orf17, C4orf54, CLPTM1, CPLANE2, DLG5, EPHA2, FBXO42, FNDC4, FTO, GATAD2A, GCKR, GGT1-2, GPAM, GUCD1, H1-1, H1-2, H1-4,
H1-6, H2AC4, H2AC6, H2BC3, H2BC4, H2BC5, H2BC6, H3C1, H4C1, H4C2, H4C3, H4C4, HAPLN4, HFE, HLA-DRB1, HLA-DRB5, HLX, IFT172, INTS10, KRTCAP3, LPL, LRRC75B, MAU2, MEF2B, MICAL3,
MTARC1, MTARC2, MTTP, NCAN, NECTIN2, NR2C2AP, NRBP1, PARVB, PNPLA3, PNPLA5, PPARG, PPM1G, RELB, RFXANK, RPGRIP1L, SAMM50, SNRPD3, SPATA31H1, SUGP1, SULT4A1, TECTB, TM6SF2, TOMM40, TRIB1, TRIM38,
TRMT10A, TSEN2, UPB1, ZNF512

Identifier: DOID:0080208
Synonyms: MAFLD; MASLD; metabolic-associated fatty liver disease; metabolic dysfunction-associated fatty liver disease; metabolic dysfunction-related steatotic liver disease; NAFL
Parent terms: is a steatotic liver disease
